Organism: Arabidopsis thaliana
Source: Gene Ontology annotations
Aspect: biological process
Evidence codes: IBA biological aspect of ancestor

Genes annotated directly: involved in, IBA (14):
- APG12B (Ubiquitin-like superfamily protein)
- APG8A (Ubiquitin-like superfamily protein)
- APG8H (Ubiquitin-like superfamily protein)
- AtCDC48B (ATPase, AAA-type, CDC48 protein)
- AtCDC48C (ATPase, AAA-type, CDC48 protein)
- ATG12A (Ubiquitin-like superfamily protein)
- ATG8B (Ubiquitin-like superfamily protein)
- ATG8C (Ubiquitin-like superfamily protein)
- ATG8D (Ubiquitin-like superfamily protein)
- ATG8E (AUTOPHAGY 8E)
- ATG8F (Ubiquitin-like superfamily protein)
- ATG8G (Ubiquitin-like superfamily protein)
- ATG8H (Ubiquitin-like superfamily protein)
- CDC48 (cell division cycle 48)

GO term: autophagosome maturation
Removal of PI3P and Atg8/LC3 after the closure of the phagophore and before the fusion with the endosome/lysosome (e.g. mammals and insects) or vacuole (yeast), and that very likely destabilizes other Atg proteins and thus enables their efficient dissociation and recycling.
Identifier: GO:0097352
Synonyms: autophagic vacuole fusion; autophagic vacuole maturation
Parent terms: is a protein-containing complex disassembly; part of macroautophagy
